Organism: Rattus norvegicus
Source: Rat Genome Database disease ontology annotations
Evidence codes: ISO sequence orthology; ISS sequence or structural similarity

Genes annotated directly (1):
- Lrp4 (LDL receptor related protein 4): ISO from OMIM; ISO from ClinVar PMID:16199547; ISS from MouseDO

Disease: sclerosteosis 2
A sclerosteosis that has material basis in heterozygous or homozygous mutation in the LRP4 gene on chromosome 11p11.
Identifier: DOID:0060757
Synonyms: SOST2
Parent terms: is a autosomal dominant disease; is a autosomal recessive disease; is a sclerosteosis
